methylammonium transmembrane transport
Canis lupus familiaris, Gene Ontology annotations

The process in which methylammonium is transported across a membrane.

Identifier: GO:0072489
Synonyms: methylammonium membrane transport
Parent terms: is a methylammonium transport; is a transmembrane transport
Aspect: biological process
Evidence codes: IEA electronic annotation; ISS sequence or structural similarity

Genes annotated directly (2):
- AQP8 (aquaporin 8): involved in, IEA
- RHAG (Rh associated glycoprotein): involved in, IEA; ISS
